Sdccag3
Mus musculus, miEAA, miRTarBase mature

microRNAs (3):
mmu-miR-17-5p mmu-miR-30e-5p mmu-miR-340-5p
